Organism: Homo sapiens
Source: miEAA, NPInter mature

microRNAs (62):
hsa-miR-34a-3p hsa-miR-1322 hsa-miR-25-3p hsa-miR-195-3p hsa-miR-205-3p hsa-miR-449c-3p hsa-miR-4326 hsa-miR-515-3p hsa-miR-103a-2-5p hsa-miR-15b-3p hsa-miR-374b-3p hsa-miR-497-3p hsa-miR-502-3p hsa-miR-488-3p hsa-miR-525-3p hsa-miR-375-3p hsa-miR-520a-3p hsa-miR-485-3p hsa-miR-579-3p hsa-miR-326 hsa-miR-198 hsa-miR-15a-3p hsa-miR-520d-3p hsa-miR-889-3p hsa-miR-3130-3p
hsa-miR-449b-3p hsa-miR-205-5p hsa-miR-186-3p hsa-miR-1225-3p hsa-miR-649 hsa-miR-330-3p hsa-miR-3180-3p hsa-miR-374a-3p hsa-miR-27b-3p hsa-miR-744-3p hsa-miR-548b-3p hsa-miR-449a hsa-miR-130b-3p hsa-miR-942-5p hsa-miR-670-3p hsa-miR-1244 hsa-miR-624-3p hsa-miR-519e-3p hsa-miR-539-5p hsa-miR-302f hsa-miR-6838-5p hsa-miR-1302 hsa-miR-34c-3p hsa-miR-4291 hsa-miR-107
hsa-miR-3125 hsa-miR-517-5p hsa-miR-149-3p hsa-miR-2054 hsa-miR-424-3p hsa-miR-16-1-3p hsa-miR-4310 hsa-miR-425-3p hsa-miR-455-3p hsa-miR-34b-3p hsa-miR-223-3p hsa-miR-657

microRNA set: NOTCH2
